Organism: Rattus norvegicus
Source: Reactome, Enrichment Map gene sets
Note: members projected from human orthologs

Genes (33):
- Atm (ATM serine/threonine kinase)
- Bard1 (BRCA1 associated RING domain 1)
- Blm (BLM RecQ like helicase)
- Brca1 (BRCA1, DNA repair associated)
- Brca2 (BRCA2, DNA repair associated)
- Brip1 (BRCA1 interacting DNA helicase 1)
- Dna2 (DNA replication helicase/nuclease 2)
- Eme1 (essential meiotic structure-specific endonuclease 1)
- Eme2 (essential meiotic structure-specific endonuclease subunit 2)
- Exo1 (exonuclease 1)
- Fignl1 (fidgetin-like 1)
- Firrm (FIGNL1 interacting regulator of recombination and mitosis)
- Gen1 (GEN1 structure-specific endonuclease)
- Kat5 (lysine acetyltransferase 5)
- Mre11 (MRE11 double strand break repair nuclease)
- Mus81 (MUS81 structure-specific endonuclease subunit)
- Nbn (nibrin)
- Palb2 (partner and localizer of BRCA2)
- Rad50 (RAD50 double strand break repair protein)
- Rad51 (RAD51 recombinase)
- Rad51ap1 (RAD51 associated protein 1)
- Rad51b (RAD51 paralog B)
- Rad51c (RAD51 paralog C)
- Rbbp8 (RB binding protein 8, endonuclease)
- Rmi1 (RecQ mediated genome instability 1)
- Rmi2 (RecQ mediated genome instability 2)
- Slx1b (SLX1 homolog B, structure-specific endonuclease subunit)
- Slx4 (SLX4 structure-specific endonuclease subunit)
- Spidr (scaffold protein involved in DNA repair)
- Top3a (DNA topoisomerase III alpha)
- Wrn (WRN RecQ like helicase)
- Xrcc2 (X-ray repair cross complementing 2)
- Xrcc3 (X-ray repair cross complementing 3)

Pathway: Resolution of D-loop Structures through Holliday Junction Intermediates
Identifier: R-RNO-5693568.1
